# PMC8926248-pone.0264138.s001.docx-1-BRAF BRAF

Organism: Homo sapiens
Source: Enrichr library Rummagene kinases
Set type: gene sets mined from supplementary tables of open-access papers
Resource: https://rummagene.com/

Genes (28):
CD274, EMSY, CDK8, CDC73, BRD4, CCND3, CASP8, CD79B, BRIP1, CD70, BTG1, CDH1, CD22, BRCA2, CDK4, CCNE1, CARD11, BTG2, CDK6, BRCA1, CDK12, CBL, CCND2, BTK, CBFB,
CALR, CCND1, CD79A

Study: PMC8926248
